# disease of mental health

Organism: Rattus norvegicus
Source: Rat Genome Database disease ontology annotations
Further genes annotated only to more specific terms: 4362
Evidence codes: ISO sequence orthology; ISS sequence or structural similarity

A disease that involves a psychological or behavioral pattern generally associated with subjective distress or disability that occurs in an individual, and which are not a part of normal development or culture.

Genes annotated directly (19):
- Abcb1a (ATP binding cassette subfamily B member 1A): ISO from CTD PMID:17015054
- Arhgap33 (Rho GTPase activating protein 33): ISO PMID:26839058
- Brd4 (bromodomain containing 4): ISO from ClinVar PMID:25741868
- Cic (capicua transcriptional repressor): ISS from MouseDO
- Cntf (ciliary neurotrophic factor): ISO PMID:8834105
- Comt (catechol-O-methyltransferase): ISO from CTD PMID:16780746
- Ddc (dopa decarboxylase): ISO from CTD PMID:2969953
- Dgcr8 (DGCR8 microprocessor complex subunit): ISO from CTD PMID:18469815
- Dtnbp1 (dystrobrevin binding protein 1): ISO from CTD PMID:25298178
- Dvl1 (dishevelled segment polarity protein 1): ISO PMID:9298901
- Gnpat (glyceronephosphate O-acyltransferase): ISS from MouseDO
- Lmx1b (LIM homeobox transcription factor 1 beta): ISO from CTD PMID:20199424
- Maoa (monoamine oxidase A): ISO from CTD PMID:22340208
- Nos1 (nitric oxide synthase 1): ISO from CTD PMID:17426488
- Pomc (proopiomelanocortin): ISO from CTD PMID:18056188
- Snrnp70 (small nuclear ribonucleoprotein U1 subunit 70): ISO PMID:22454191
- Stx1a (syntaxin 1A): ISS from MouseDO
- Trpc6 (transient receptor potential cation channel, subfamily C, member 6): ISO from CTD PMID:21059368
- Xk (X-linked Kx blood group antigen, Kell and VPS13A binding protein): ISO from CTD PMID:11261514

Identifier: DOID:150
Synonyms: behavior disorders; Mental Disorder; mental disorders; Psychiatric Diagnosis; severe mental disorder; severe mental disorders
Parent terms: is a brain disease
Child terms with annotated genes: developmental disorder of mental health (2733); sexual health disorder (8); dissociative disorder (1); impulse control disorder (17); personality disorder (15); cognitive disorder (1790); substance-related disorder (769); somatoform disorder (78); sleep disorder (396); eating disorder (24); Schizophrenia Spectrum and Other Psychotic Disorders (508); Elimination Disorders (26); INTELLECTUAL DEVELOPMENTAL DISORDER WITH NEUROPSYCHIATRIC FEATURES (1); DEVELOPMENTAL DELAY, HYPOTONIA, MUSCULOSKELETAL DEFECTS, AND BEHAVIORAL ABNORMALITIES (1); Neurodevelopmental Disorders (3210); Trauma and Stressor Related Disorders (53); Spongiform Encephalopathy with Neuropsychiatric Features (1); DEVELOPMENTAL DELAY, BEHAVIORAL ABNORMALITIES, AND NEUROPSYCHIATRIC DISORDERS (1); Motor Disorders (7); DEVELOPMENTAL DELAY, IMPAIRED SPEECH, AND BEHAVIORAL ABNORMALITIES, WITH OR WITHOUT SEIZURES (3)
